# ciliary transition zone assembly

Organism: Xenopus laevis
Source: Gene Ontology annotations
Aspect: biological process
Evidence codes: NAS non-traceable author statement

The aggregation, arrangement and bonding together of a set of components to form a ciliary transition zone.

Genes annotated directly (1):
- foxj1.L (forkhead box J1 L homeolog): acts upstream of or within positive effect, NAS PMID:24048590

Identifier: GO:1905349
Synonyms: cilial transition zone assembly; cilial transition zone formation; ciliary transition zone formation; cilium transition zone assembly; cilium transition zone formation
Parent terms: is a cellular component assembly; part of cilium assembly
